# homocysteine catabolic process (GO:0043418)

Organism: Mus musculus
Source: miEAA, GO Annotations indirect mature

microRNAs (4):
- mmu-miR-290a-5p
- mmu-miR-292a-5p
- mmu-miR-3087-3p
- mmu-miR-3470b
